nucleolar ribonuclease P complex
Bos taurus, Gene Ontology annotations

A ribonuclease P complex located in the nucleolus of a eukaryotic cell, where it catalyzes the 5' endonucleolytic cleavage of precursor tRNAs to yield mature tRNAs. Eukaryotic nucleolar ribonuclease P complexes generally contain a single RNA molecule that is necessary but not sufficient for catalysis, and several protein molecules.

Identifier: GO:0005655
Synonyms: nucleolar RNase P complex
Parent terms: is a multimeric ribonuclease P complex; is a nuclear protein-containing complex; part of nucleolus
Aspect: cellular component
Evidence codes: IBA biological aspect of ancestor; IEA electronic annotation

Genes annotated directly (2):
- RPP30 (ribonuclease P/MRP subunit p30): part of, IBA; IEA
- POP1 (POP1 homolog, ribonuclease P/MRP subunit): part of, IEA; IBA

Genes annotated directly: part of, IEA (6):
- POP5 (POP5 homolog, ribonuclease P/MRP subunit)
- POP7 (POP7 homolog, ribonuclease P/MRP subunit)
- RPP21 (ribonuclease P/MRP subunit p21)
- RPP25 (ribonuclease P and MRP subunit p25)
- RPP38 (ribonuclease P/MRP subunit p38)
- RPP40 (ribonuclease P/MRP subunit p40)
